Gene list: Superior olivary complex, periolivary region
Species: Mus musculus (genes given as human orthologs)
Database: Harmonizome dataset Allen Brain Atlas Adult Mouse Brain Tissue Gene Expression Profiles
Set type: tissue
Association: gene-tissue associations by differential expression of gene across tissues
Measurement: gene expression by in situ hybridization

High expression (895):
SPMIP9, MLANA, SAMD11, CDV3, NUDT7, GTF3C5, C3orf38, TPD52L3, GSDME, CCDC116, SAMD3, ALKBH4, NME6, KCTD15, OPA3, MRPS35, PGR, FKBP11, RBM46, PRAP1, SLC7A2, SURF6, ERICH1, TATDN1, CIDEA,
ICAM4, COL14A1, TRDN, FES, HSD3B2, MRPL12, CDCP2, SEZ6L2, BRIX1, SGCA, B3GNT7, SYT15, SNX8, NSUN3, OR11H6, TOPBP1, B3GALT4, ITGA3, KATNIP, CUEDC2, MTO1, HOXD9, CTSB, PRELID3B, EDN3,
PRMT3, SMURF1, GET3, POMT1, SLAIN1, MFSD6L, QKI, SPACA7, RND3, PPL, IL36A, KLHL15, SIAH3, SEC11C, PPP1R14A, SLC7A10, IRAK3, MOGS, THUMPD1, SBNO2, ADAMTSL5, NHLH1, FAM89B, BSG, NSUN2,
ZDHHC19, TMEM125, ZNF296, RAB13, C8orf33, HMOX1, SPATA16, TICRR, TRMT5, OAS1, DHDH, SPSB2, MAP7, VWA8, ARRDC5, ARHGAP24, XKR6, ITGB4, HSPB2, GSTM1, PWWP2B, PAFAH1B1, NOL12, ANO4, FLT4,
POPDC3, TEPSIN, ADGRG7, RELB, MOSPD1, RALGAPA2, NGDN, EDF1, RAB3IL1, NUBP1, DBP, ARHGAP35, HOXB9, EVI2A, SMG9, ITPRIPL1, GLIS1, ZFAND2A, AGMAT, DNAJC15, TMEM143, CMTM3, DUS1L, HES6, TMIGD1,
CHCHD2, LETMD1, TTN, CNOT6, TMEM219, SLC6A9, ACSL6, GSTM3, GTF2F2, PROSER1, ILDR1, CCDC22, STAT1, TMEM38B, SOWAHD, BBLN, EMILIN2, MIEN1, EXOSC2, NUDT4, ADAMDEC1, INSC, YBX2, TCHHL1, MVK,
ZCWPW2, GCGR, KLHL24, ASB13, ATG7, LUC7L, TRAPPC2, ABTB1, ATP5PO, PRKCI, CLEC11A, ATPSCKMT, CYB5D1, WDR5B, SERINC3, PAPPA, SLAMF7, LSM4, TNFRSF1A, ATF7IP2, GLRA4, GLE1, FLNC, DNAJB14, SLC25A12,
COPE, ZNF790, TRAK1, TRAF1, NDUFB4, EI24, TREX1, TSC22D4, KRCC1, RCAN2, SIGMAR1, TPGS1, EID3, RWDD4, LBH, STK24, MRPS21, KAT2B, UBQLN1, DDIT4L, DCP2, AGAP1, ZNF750, KGD4, TFB1M,
LGSN, HIP1, SHROOM1, FGF1, LYSMD1, SART3, DIAPH3, STK11IP, FGFR4, BFSP2, ECSIT, OCM, GSDMD, PTGER4, TMEM14C, CISD2, ELOVL5, RAB7B, SLC28A2, STYXL1, GALK1, NRG4, NEK5, KIAA1614, NRAP,
OLFML2B, TTC9C, AVPI1, ADAMTSL3, DNAJC24, ENTPD7, LCOR, JUN, MAP1A, TAS2R60, VILL, PLAAT3, TUBA3E, CMAS, GSTM4, OMA1, SACK1B, CMC2, NTMT1, RNASEH2A, DDIAS, LAMTOR4, TARS2, KCNK18, GHITM,
GPR84, SLC38A1, RGL2, APOBEC2, CD48, TLCD2, KRT25, PRMT2IP, IL17RB, PRAM1, LMO1, STMN3, PACS2, UBE2M, MRPS22, BAZ2A, ZNHIT1, UGGT1, BHLHA9, VAC14, RETREG1, IGF2BP3, TAOK3, SMPD2, ATP1A2,
SFTPD, COQ7, FOXL1, PACSIN2, TGM1, MTRR, NOL6, CYP1B1, NDUFV2, MZT2A, CYSLTR2, SLC9A8, BPIFB1, BUD23, EIF6, CYP1A2, CC2D1B, WDR76, EXOC2, NDUFAB1, BCS1L, STEAP4, IL18RAP, STMN4, TYW1,
WDR46, P2RY2, OR51I1, STC1, S100A14, MMP1, FBXO32, GATA3, ATP1B3, MRPS18B, VARS1, NEUROG1, STK32A, DDI2, AR, CCL21, GPHB5, GPAA1, GSTA3, E2F2, NCOA2, UPK3BL1, RHOG, VTA1, HSD17B2,
ARRDC3, ZNF2, C1QL4, BTBD1, AGPS, ITGA1, MPC1, DHX34, ZNF48, PGLYRP2, CLPB, PFN3, YTHDF2, ATP5PF, RSAD1, ACOXL, BORA, IL22RA1, SMAD7, VPS37C, CD302, CYP27A1, TIMM9, PFKFB2, SLC20A1,
POU2AF2, DBT, S100B, STIM1, FGD6, KCNH6, ABCD1, GPR68, FARS2, NDUFV3, APBB1, MRPL51, ALLC, GPN3, TNFSF14, IWS1, SOCS5, WNT8B, NFATC2, TSFM, ESPL1, GRB7, MME, TBC1D2, TMEM53,
PAIP2B, G0S2, CRIPTO, RPA2, TMUB1, ZNF605, MPST, TIRAP, LPP, HSD17B13, DLGAP5, SLC7A6, CCDC81, ARHGEF18, PTCD2, PNPLA2, MMP13, ASB9, MVB12B, PDGFB, UCKL1, DAAM2, IL33R, CA2, CFAP107,
MT-ND3, NOP9, STAMBPL1, RPA3, ARHGAP22, LLPH, INHBB, GLTP, IARS2, REG3A, RNF13, ATP8B1, VCPKMT, ZNF18, ZFP91, UBR1, UBQLNL, DBX1, ASTE1, ANKRD33, CMTM5, ZNF800, ZMAT5, SERPIND1, EIF2AK3,
COX10, FGF9, WDR18, COL9A1, CDS1, BCL7B, S100A16, ENOX2, TSKS, CHCHD10, NAPRT, BTF3L4, FLT3, NTF4, MAPRE3, SERPINB1, IKBKB, SCP2, PIK3C2B, SCYL1, GABARAP, CEP41, CUL5, FABP12, UBE2V1,
PRUNE2, ZFP90, EFEMP2, ARAP3, EIF4E2, ENDOD1, TOB2, WSCD1, WNT10B, RANBP1, GCNT1, AKAP10, AP4B1, ABHD11, SPDYA, FBXO44, OR52B4, TNK1, TNFRSF21, ZSCAN21, EFNA4, PARP3, PER2, TUFM, KRT7,
BAX, CREB3L3, KCNA10, FBRS, NUP210L, MRFAP1, NDUFAF7, RXRB, HLA-A, NAB2, UFSP2, WDR41, COX16, RPS13, TM7SF2, NDUFS6, RETSAT, PHOSPHO1, ARMCX2, ASPNAT, MMP3, CELA1, ADAT2, RWDD2B, ESRRB,
TARS1, IRF9, ABCC12, KRT13, LSM3, IFI44L, PPA1, BCL6B, PLET1, CASP14, LRAT, EVA1A, EYA3, RTBDN, SYAP1, RAB8A, NDE1, STK31, MACROD1, FAM199X, ISG15, ERCC5, TMPRSS3, CCRL2, TYRP1,
CR2, DPAGT1, METTL14, LAMP5, ASPHD2, KLF7, SH3BP1, ANKRD49, PDE6B, ZYX, CNN1, NXNL2, ADAM9, SNX20, PPP4C, PRSS37, GPRC5B, AGAP3, HAUS4, ELMOD1, SLC45A3, XKR9, MANBAL, ETV6, CCS,
ZZZ3, OR1I1, PMP22, SEC31A, MCM5, NOC3L, ASB12, USP25, FOXD2, APLNR, TMEM184B, SNX27, COXFA4, SIAE, RARS1, EML4, EPS15L1, TRIM39, ERP27, THRSP, RFK, MYC, SLC11A2, SLC9A1, FBP1,
CARHSP1, TSLIG3C, ECHS1, DNAJC21, PROC, MTRES1, PRR5, KCNQ4, HSF2BP, CD200R1, LOC390937, DFFA, ZNF511, TTLL9, CFAP221, DLAT, CAV1, TK1, GLUL, NDRG1, NAT1, TRMT11, SHCBP1, PARVG, COPS7A,
ZBTB18, ZFAND5, LSM2, TBX6, TMEM150B, EAF2, CCDC198, MUC6, RUBCNL, GOLT1A, ZNF263, CCNE2, TUBB4A, DIS3, NCS1, LYPLA1, ZMPSTE24, MSR1, SLC25A42, HMG20B, CPLX4, FST, MSANTD3, IL17RC, UGT1A3,
SLC25A3, GOT1, WDR11, ADH7, BCAN, METAP1D, PIGQ, WDR31, TLR6, FAABTP, ANGEL2, TRIB3, FSIP2, TNNI1, DDRGK1, GPR143, PABPC4, HDDC2, TMEM218, SMIM12, TMT1B, EFCAB11, CD72, SYPL1, MAPRE1,
KLK10, TRIP4, MAPK6, RABEPK, CDKN2D, CADPS, FKBP3, CCDC70, TASP1, CSHL1, SARM1, RBM17, CPT1B, CCDC77, KPNA7, WDR91, PTDSS2, RARA, PPP1R3G, CASP8, TMPRSS5, SOX10, CLEC4A, HMBOX1, PFDN2,
EXOSC3, SDR39U1, HUNK, CREB3L1, WEE2, ETHE1, DCBLD1, CYP24A1, LAMTOR1, DLL1, ALS2CL, SOX21, PDZK1IP1, ELOF1, CCDC8, OMG, AEN, NFX1, ACTA2, LRBA, ZCWPW1, NDUFB9, EMCN, TMEM37, PLBD1,
ZC3H11D, GTF2B, RALB, ANKRD11, ZSCAN22, CALCB, EIF3B, ATOX1, SLC7A5, HMOX2, BPGM, KATNBL1, THEM5, PTGES3, OAZ2, TIMM50, SCN4A, TTBK1, CHD6, RGS19, HSPG2, UGCG, FBXO31, TMEM147, EID2,
ZNF503, UBLCP1, SNX11, UAP1, TRNP1, ITIH5, CDK2AP1, RCBTB2, SPR, NDUFA5, FIBP, RBM4B, IGSF3, GFRA4, PCYT1B, CDKAL1, PICALM, SCRT1, GLI3, CCL22, GJA3, GPT, LRSAM1, MPND, SLC51A,
BLTP3A, MRS2, RPS6KA6, INTS9, FA2H, NUAK2, SMG8, ANK1, NINJ2, DAZAP2, TMEM207, CHAD, UBR7, FAM228B, SIRT5, UBE2Q2, VEZF1, TRIM68, DVL1, CASKIN2, KASH5, BHLHA15, MMP11, INTS1, ERBB2,
TMEM273, RFX1, NFKBIE, MAP3K13, HFE, IDNK, IQSEC1, POU2AF1, MAPKAP1, GPR37L1, RIMS1, LIFR, NHERF2, CYP2U1, ADAMTS4, HTT, C19orf47, UNG, TAPBP, MS4A5, ABHD4, PHLDA1, CKM, AFM, RPAP1,
ABCB4, FRYL, NDUFB10, COL13A1, NUP42, MTHFD2, CHPT1, CIDEB, NHP2, LMAN2, SLC18A3, AQP9, ATP5MJ, HCAR2, SLC27A3, LGI2, AP1M2, HIGD1C, FN3K, BEND5, PVALB, NDUFS3, C9orf85, IDH3G, SLX4IP,
ACTG2, NUDT1, PLG, TAP1, SLC2A5, PRRT4, SLBP, BPIFB6, TMCO4, CPNE1, HAPLN4, ADAT1, CTDSPL, DNAI7, PLA2G4A, ENKD1, SLC38A2, PHF23, GDAP2, DNAH8, FZD9, PAFAH2, COX6B1, FRMD4B, MPC2,
ATP2A2, TMEM140, JADE1, CERK, CPB1, TFPI, LCP1, TUBG2, ABCC2, POLE3, FAM168B, CASTOR1, PEX6, GMNN, PELO, SORT1, ANKH, PHF1, ARF5, CASS4, PPP4R1, CCR3, SLC51B, PLLP, LDHC,
CANT1, MARCHF2, FASLG, RASSF2, SLC18A1, TMA16, LIMK2, TMEM234, KLC1, CFAP298, KCNH2, SHQ1, SPP1, CLN3, GGT6, ANLN, ARHGAP23, SHH, PRSS23, APC

Low expression (689):
CCDC138, TVP23B, C8orf76, IL5RA, NHLRC2, SLC16A5, GIPR, OR6A2, CNEP1R1, KDM2A, ACVR2B, CHCHD4, DZIP3, GPR20, CSNK2A2, FLVCR1, KCTD14, ARHGEF39, SYCP1, ITGAE, H2AC15, OSMR, COQ4, TRIM40, CTH,
SNX33, PPP1R11, DBX2, MERTK, GLMN, BRCC3, DDOST, ALOX12, OSR2, ZNF551, PDCD4, MYO1H, LOC102288414, NPAS2, SCML4, BRD2, SRI, NRM, QSOX2, CDH15, MRO, UNC5C, JADE2, DDX6, KRT18,
TRIM11, AJAP1, RAI14, CYYR1, FAP, CRYZL1, COLGALT1, CLK4, CTSG, KCTD12, RNF215, PEX2, KAT2A, ARMC10, OR2V2, SH2D7, SAFB, ALAS2, PCMTD2, MTRF1L, HNRNPH3, ARGLU1, ARMC2, ZMYM4, RPRM,
ZNF697, RCVRN, FAM229B, STAG3, RS1, TMEM217, SOCS2, STOX2, THEMIS, HPS1, IRF5, CLCN1, LHX9, CHST11, NLGN3, CFP, LAMC2, KCTD20, TAF6, OTOF, QPCTL, OSBPL8, PTPN5, ITGB6, RAB12,
SLX9, SEMA4C, ITGA11, OR1B1, PPP1R3B, UBA2, GPR55, CRX, FAM174A, PRSS57, C6orf15, TJP1, DPY19L3, NKPD1, SMPD3, ADAMTS20, PTPRA, R3HDM4, NLN, SREK1, HYOU1, CTRB2, HPDL, DCLRE1A, CYLD,
GCM2, RILPL2, NOP58, ZNF585A, ANKRD34A, UCHL5, RGS12, MPP7, PRDM14, OR6B1, MIXL1, ARHGEF25, NWD2, SLC2A10, SHOX2, FBXL19, BRD9, ECRG4, FOXN2, EPHA3, TXNL4B, ZC3H6, DESI2, CAMK1, MMP24,
SELPLG, DKC1, SUCO, GBE1, IFIT1, S100A8, DNAH1, ANKRD52, ADAM18, KMT5B, FITM1, SERP2, TLE4, PPT1, NUP155, DNM1, CATSPERD, ATXN7L1, NEB, BBX, MPDZ, ZKSCAN1, GLCE, EDN1, ETV5,
FGF14, GNAI2, TEX44, DLG3, SIX5, DDR2, ZNF496, MAN1C1, GRTP1, PMCH, TRPV1, C7, PREX2, FRAT2, DDX19A, TENT5D, ERBIN, MMD, CCDC90B, USP34, SSMEM1, MARVELD1, FSTL4, LEPR, SIRT4,
TOLLIP, ALOX12B, GRIA1, KMT2C, ASB2, PBX2, NRARP, SPTB, ERO1B, GIGYF1, OR6K2, SEPTIN12, KREMEN1, SLCO2A1, RIBC2, KRTCAP3, THOC1, ACVR1B, UBTF, PRRG3, AKAP8L, ESR2, URM1, SETDB1, GARIN1B,
RYBP, RGN, FGF13, ZBTB37, TRPC3, KCNG3, STUM, ZC3H11A, VRK1, SYT1, FXYD7, GRIP1, PDX1, MSL1, SMARCC2, SLC9A2, ZNF280B, ZMYM3, MAN2B2, ZSCAN26, KCNF1, ADAMTS3, NR2C2, TCFL5, FUCA1,
LYPD5, NWD1, FILIP1L, DDX25, ZNF865, IFTAP, TMEM179B, MYO3A, ETF1, PGK2, SLC39A8, TIPARP, EMC2, RNF41, BTBD10, PNMA2, SPHK2, DNM2, DDX3X, NLGN1, SPATA20, GDPD1, NR3C2, VANGL1, ZNF668,
GBX1, NEUROG2, OR4D6, LMBRD2, PPP1R3D, SLC46A2, KLHL41, GLIPR1L2, ADNP, PIBF1, SAP130, SRSF6, ITCH, NDST1, ZER1, FXYD3, NKTR, SDC2, C8G, AP3D1, PARVB, C1QB, ARSB, TOB1, SEPTIN5,
UNC5D, SUSD5, NT5C2, MAN1B1, TMA7, CLP1, INS, ZDHHC14, DDX5, CTDSP2, XCL1, KYNU, SNRNP40, TTYH3, SASH3, ATP13A1, NEDD8, GPRIN1, CASD1, PRR14, SPMAP1, OR5J2, HPCAL4, RAP1B, GPR50,
REST, HECTD4, ADAP2, TMEM212, ALG3, IL17RE, SPG21, DRD1, SAR1A, SYT16, LRRN2, AS3MT, CRMP1, SERGEF, GPR132, OTUB2, ANKS1B, PDE5A, DCTN4, ASIC3, ZNF729, CTNNA2, SLC71A2, TRAPPC11, HIF3A,
WSB2, NT5M, PTPRC, MTARC2, TRIM45, WDR17, REM1, SIPA1L1, YIPF3, MTCH1, RER1, SLC5A6, IL7R, ZNF597, SS18, VCAM1, SERTAD4, PLEKHA4, TLL1, ARPC5, ADORA2B, CBR4, GJA5, TUB, SPATA32,
LAMP3, LARGE1, SCARF1, RARG, STAG1, RNH1, TTPA, NFYA, SHC2, MARCHF6, SELENON, DLG2, LRRK2, GDF1, GANAB, PRPF38B, SNX15, CMIP, FUT9, PUM2, SP3, SLC60A1, AP3M2, HENMT1, VPS36,
CCNT1, CPSF6, IP6K1, ZFP41, AGAP2, FKBP5, OPHN1, GTF2F1, PCDHGA5, UGT2A1, ATF5, PIK3R5, CD300LD, MDH1, PRC1, MORF4L2, RNF114, PISD, LINGO2, CUL1, SNRPD1, SSB, PCSK2, SLC36A2, RAB33A,
LOC100129924, OTOR, LONP1, ZNF664, ACAP3, NOP2, KDM6A, NLGN2, SPINK8, SH2B1, RALGAPB, ERO1A, CTSF, MYO15A, TBC1D16, DAGLA, NIPAL2, AHCTF1, FGFR3, USP7, NET1, TLNRD1, CUL4B, PDSS1, REV3L,
MPPED2, TERB1, LCA5, SEMA3G, GPT2, PDZRN3, ATF7, CD300A, CTNND2, OVGP1, DAXX, VPS33A, RBM15, OR1Q1, LMTK3, PRKG1, ZFYVE27, METTL8, CNPY1, GPR3, AMN1, GOLGA2, HNRNPR, TIMP2, PWWP2A,
SCP2D1, GTPBP1, OR13J1, CLTRN, FLRT3, ZNF799, DOCK3, DGKD, PALM3, YWHAE, RAI1, TSSC4, GRB2, SARAF, CPSF7, CLNK, DLG4, C11orf91, LIN7A, CD3D, ADAMTSL1, KIF27, LDHA, HAS2, ZNF25,
JAG1, C5orf34, NAP1L3, RETREG2, CCIN, SMIM23, KLHL3, COQ9, CCT2, MRPL40, DLC1, SH3RF1, SLC2A13, PDK1, GDPD2, SSNA1, HNRNPF, SRSF1, PGRMC1, ZNF12, NUP210, CUTC, PAQR3, POU5F2, GFER,
UNC80, TMUB2, TULP3, GREM2, PRDM10, SCIN, CSTF3, IER3IP1, JADE3, CLIP2, XBP1, DXO, PEX11A, TNFAIP3, GABBR1, GALNT15, COG3, SPOUT1, THBS4, SLC27A1, CCER1, FRMPD2, BUB3, EPHX3, GPR35,
ACOX1, TRMT112, ADAM29, ZNF512B, AP5B1, MDC1, SBF2, MAP3K19, EFCAB9, NR2E1, SULF1, GRIK4, APH1B, SMURF2, GLDC, AFF1, SET, BPNT2, ARHGEF17, RALGPS1, UHRF2, RBM10, GNRHR, RNF38, ADGRD1,
PPP1R21, PNLIPRP2, NCOA3, TRIO, SNAI3, PSME2, TMEM82, RNF169, FHIP2B, IFIT2, PDXP, ARFGAP2, GRIK5, PM20D2, NLRP12, HNRNPC, SMAGP, XRN1, NT5DC3, SEC11A, ASTN1, HDAC4, MED17, NOAZFP, ZFP36L1,
LOC152586, TAC1, PPP1R1B, TMEM52, CFAP44, FIBCD1, CDH12, USP29, TJP2, SPRED2, RBM7, IFT54, TET1, GPM6A, ELL2, ARX, KRTAP13-2, CYP46A1, LURAP1, SLC2A2, RFLNB, HNRNPL, SLC43A3, NOC4L, TCERG1,
RPRD1A, PLA2G4F, STX5, TM4SF20, CGGBP1, CCDC117, STXBP5L, CTLA4, SLC7A1, CAMK2B, FOXF2, RELN, BPNT1, PCDHGA10, RYR1, SLC37A1, VWC2, MYEF2, SHISA6, PTPDC1, RACK1, SLMAP, NPVF, GARNL3, TSNAX,
TMED6, SGIP1, DPP10, NLRP2, RTF1, TMEM131, USP10, LAMB1, NTN3, RB1, DRAP1, RPS27L, PHF13, SRSF2, LAMA4, SNX9, CNOT3, ZMYM5, DERL3, BMP2, H2AZ2, SPAG16, VPS13B, CNTNAP3, OXSR1,
OPTC, TNRC6B, CYBA, SIK2, PDGFC, CACNA2D1, COG7, CCDC59, SOX4, ALOX15, ITGAL, BLOC1S2, PHLPP2, KDM5B
